# regulation of cell proliferation in bone marrow

Organism: Macaca mulatta
Source: Gene Ontology annotations
Aspect: biological process
Evidence codes: IEA electronic annotation

A process that modulates the frequency, rate or extent of cell proliferation in the bone marrow.

Genes annotated directly (1):
- SETD4 (SET domain containing 4): involved in, IEA

Further genes annotated to more specific terms (1):
LEF1

Identifier: GO:0071863
Synonyms: regulation of bone marrow cell proliferation
Parent terms: is a regulation of cell population proliferation
Regulates: regulates cell proliferation in bone marrow
Child terms with annotated genes: positive regulation of cell proliferation in bone marrow (1)
